Disease: autosomal dominant nonsyndromic deafness 36
Species: Rattus norvegicus
Database: Alliance of Genome Resources disease annotations
Description: An autosomal dominant nonsyndromic deafness that is characterized by postlingual onset with flat or gently downsloping audioprofiles and has material basis in mutation in the TMC1 gene on chromosome 9q21.
Identifier: DOID:0110563
Synonyms: autosomal dominant deafness 36; autosomal dominant nonsyndromic hearing loss 36; DFNA36
Parent terms: is a autosomal dominant nonsyndromic deafness
Evidence codes: IEA electronic annotation

Associated genes (1):
- Tmc1 (transmembrane channel-like 1): implicated via orthology, IEA based on TMC1 (Hsa), Tmc1 (Mmu)
